# phosphoenolpyruvate

Organism: Homo sapiens
Source: Harmonizome dataset GeneRIF Biological Term Annotations
Set type: biological term
Association: gene-biological term associations from literature-supported statements describing functions of genes
Measurement: association by literature curation

A monocarboxylic acid anion resuting from selective deprotonation of the carboxy group of phosphoenolpyruvic acid. (Chemical Entities of Biological Interest Ontology, CHEBI_18021)

Genes (15):
C1QL3, CEBPA, CEBPB, ENO2, HNRNPD, IGF1R, ITGA2, ITGB1, MIR33B, PCK1, PCK2, PFKFB3, PKM, SP1, SREBF1
